# HECW1-IT1

Organism: Homo sapiens
Source: Enrichr library lncHUB lncRNA Co-Expression
Set type: genes whose expression correlates most with the named gene across public RNA-seq samples
Resource: https://amp.pharm.mssm.edu/lnchub/

Genes (100):
ADAM20, AGO3, ANKAR, ANKRD36, ANKRD36B, ANKRD61, ARHGAP5, ARL13A, ATXN1, BIRC6, C11orf65, CCDC7, CDR1, CLOCK, CXCL8, DGKH, DIP2C-AS1, DSPP, ELK4, ETDC, FSIP2, GCNT7, GDAP2, GJA9, GPR18,
GPR21, GPR52, GPR82, HAPSTR1, INO80D, INTS6, KCNRG, KMT2C, KMT2E, LCOR, LPP, MAK, MAP3K2, MBD5, MYSM1, N4BP2L2, NFAT5, NHLRC2, NOTCH2NLA, OCLM, OR11H1, OR11H12, OR1L4, OR1L6, OR2AE1,
OR2D2, OR2D3, OR51F2, OR52B6, PBOV1, PHC3, PLEKHA3, POU5F2, PRSS37, PRSS48, PURA, PUS7L, RC3H1, RGPD6, SFT2D2, SHPRH, SLC9C1, SPATA12, SPATA31G1, SPDYE1, SPDYE16, SPDYE2, SPDYE2B, SPDYE5, SPIN2A,
TAS2R13, TAS2R19, TAS2R3, TAS2R30, TAS2R31, TAS2R4, TAS2R50, TNRC6B, TRIM13, TYW5, UBN2, USF3, VMP1, VPS13B, WDR74, ZBTB20, ZNF283, ZNF451, ZNF460, ZNF587B, ZNF717, ZNF782, ZNF81, ZNF852, ZNF891
